# Zfhx3 (zinc finger homeobox 3)

Organism: Mus musculus
Source: DoRothEA, low-confidence levels D and E
Confidence scale: A (highest, curated) to E (lowest, predicted from motifs or co-expression)

Confidence E, negative mode of regulation (3):
- Muc5ac (mucin 5, subtypes A and C, tracheobronchial/gastric)
- Afp (alpha fetoprotein)
- Myb (Myb proto-oncogene, transcription factor)

Confidence E, positive mode of regulation (449):
2310022B05Rik, 2510009E07Rik, 2900026A02Rik, Aass, Acacb, Ackr2, Acly, Adamts5, Adarb1, Adcy5, Adcy9, Adgrd1, Adprh, Adra1a, Aff1, Aff2, Aff4, Agap1, Ago2, Agpat2, Agtr1a, Agtr1b, Ahnak, Akap1, Akap13,
Akt3, Amotl1, Angptl1, Ankrd40, Ano6, Antxr2, Aox1, Apbb2, Ar, Arhgap10, Arhgap31, Arhgap35, Arhgap6, Arhgef12, Arhgef17, Arid5b, Arl13b, Arnt, Asap2, Ash1l, Atf6, Atl1, Atl3, Atp10a, Atp5if1,
Atp8b2, Atxn1l, Avpr1a, Axl, Bace1, Baz1b, Bbx, BC004004, Bcl2l2, Bcl6, Bmpr1a, Bod1l, Brd3, Btbd7, C1qtnf1, Cacna1h, Cacnb2, Calcrl, Cald1, Camsap2, Casc3, Casq2, Cavin2, Ccdc50, Cdc37l1,
Cdc42bpa, Cdc42bpb, Cdh19, Cdkn1a, Celf2, Cfap97, Cfl2, Chd5, Chd9, Churc1, Clasp1, Clic4, Clip1, Clmn, Cmklr1, Cnot8, Cnr1, Col6a3, Col8a1, Cops8, Coro6, Cped1, Crim1, Crtap, Crtc3,
Crybg3, Cspg4, Ctbp2, Cttnbp2, Cyp2u1, Cyp4b1, Daam2, Dag1, Dcaf6, Dcbld2, Dgkg, Dip2c, Dixdc1, Dnph1, Dock1, Dock11, Dse, Dsel, Dst, Dstn, Dtna, Dync1h1, Dync1i1, Dync1li2, Dync2h1,
Echs1, Ecpas, Eef2k, Egfr, Eif4ebp2, Eogt, Epm2a, Eps8, Erc1, Etnk2, F8, Fam168b, Fam20b, Fbn1, Fbxl3, Fbxo32, Fer, Fermt2, Fkbp5, Flnb, Fndc3b, Foxn3, Foxo1, Foxo3, Fscn1,
Fstl1, Fto, Fzd4, Gemin5, Glg1, Glul, Gns, Golph3, Grb10, H6pd, Hacd1, Hddc3, Herc2, Hip1, Hipk1, Hipk3, Hook3, Hspg2, Huwe1, Id4, Ift54, Igf1r, Igsf9b, Il6st, Ino80,
Inpp5a, Ipo9, Irag1, Ism1, Itga1, Itga9, Itpr1, Itsn1, Jade1, Jade2, Jcad, Jph2, Kank1, Kank2, Katnal1, Kcna5, Kcnab1, Kcnb1, Kcnip3, Kcnk3, Kcnmb1, Kctd10, Kidins220, Kif13a, Kif16b,
Kif5c, Klf15, Klf7, Klhl26, Klhl29, Klhl42, Kmt2c, Lama2, Lamb1, Lamc1, Larp1, Lats2, Leprot, Lmod1, Lonrf2, Lonrf3, Lpp, Lyve1, Macf1, Magi2, Malsu1, Mamdc2, Man1a, Map1b, Map3k6,
Map7d3, Mark1, Mbnl1, Mcam, Mcfd2, Mecp2, Med13l, Mertk, Mfap5, Mfge8, Mkln1, Mocs1, Mpdz, Msrb3, Mtcl2, Mtmr12, Mtss1, Mycbp2, Myh11, Myo9a, Myom1, Nacc2, Nap1l2, Nav2, Nckap1,
Ncoa1, Ncoa3, Necab1, Nexn, Nfatc3, Nfia, Nfic, Nid1, Nkd1, Nptxr, Nt5dc3, Ntrk3, Nudt16, Nudt16l2, Ocrl, Or51e2, Osbpl9, Ostm1, Otud7b, Pacsin2, Pafah1b1, Pak3, Palld, Pard3b, Pbx1,
Pcdhgb7, Pde4dip, Pdzrn4, Phactr2, Phf20, Pid1, Pik3r1, Pitpna, Pja2, Pkd2, Plcb1, Plce1, Plekha1, Plpp1, Plpp3, Plxnb1, Ppm1l, Ppp1cb, Ppp1r12a, Prdm11, Prdm2, Prelp, Prickle2, Prkaa1, Prkag2,
Prkd1, Prune2, Ptpn11, Ptpn14, Ptpn21, Ptprg, Ptprm, Pygb, Rab11fip2, Rabep1, Rabgap1, Rai2, Rassf3, Rassf4, Rassf8, Rbm24, Rbms3, Rbpms, Rbpms2, Rbsn, Rdx, Recql, Rere, Rev3l, Rflna,
Rhobtb3, Rhou, Rnf115, Rock1, Rock2, Rprd1a, Rsf1, Rusc2, Samhd1, Sash1, Scarb2, Scrn1, Sel1l, Septin10, Serinc1, Serinc3, Serpinf1, Serpinf2, Sestd1, Setbp1, Setd2, Setd7, Sgcb, Sh3pxd2b, Slc16a12,
Slc25a18, Slc2a13, Slc7a6, Sorbs2, Sort1, Sox5, Sparcl1, Spart, Spen, Spire1, Spock1, Sptbn1, Srl, Srpx, Ssh2, Stac2, Stard13, Sun2, Susd5, Svil, Syne3, Synpo2, Syt11, Tacc1, Taf4,
Taf5l, Taok1, Tbc1d1, Tbc1d2b, Tbx15, Tcaf1, Tceal1, Tcf12, Tcf20, Tcf7l2, Tead1, Tgfbr2, Tgfbr3, Tgoln1, Timp3, Tldc2, Tle1, Tln1, Tln2, Tmem131, Tmem181a, Tmem245, Tmem43, Tmem47, Tmtc1,
Tnfrsf4, Tns1, Tns2, Tob2, Togaram2, Top2b, Tor1aip1, Trim44, Ttc28, Ttll7, Ubr3, Uggt2, Unc13b, Usp13, Usp34, Usp44, Usp47, Usp53, Usp54, Utrn, Vcl, Vezf1, Vgll3, Vit, Vps13c,
Vps13d, Vxn, Wasf1, Wasf2, Wasf3, Wdfy3, Wdr35, Wwc2, Yipf6, Ypel2, Zbed3, Zbtb16, Zbtb38, Zbtb47, Zbtb8a, Zeb1, Zfp106, Zfp354c, Zfp957, Zfpm2, Zfr, Zhx3, Zmiz1, Zmynd11
